# neural plate

Organism: Mus musculus (genes given as human orthologs)
Source: Harmonizome dataset Allen Brain Atlas Adult Mouse Brain Tissue Gene Expression Profiles
Set type: tissue
Association: gene-tissue associations by differential expression of gene across tissues
Measurement: gene expression by in situ hybridization

The thickened dorsal plate of ectoderm that differentiates into the neural tube and neural crest; Ectoderm on the dorsal surface of the early vertebrate embryo that gives rise to the cells (neurons and glia) of the nervous system. (BRENDA Tissue and Enzyme Source Ontology, BTO_0001765)

Low expression (75):
- RHBG (Rh family B glycoprotein)
- SLC2A9 (solute carrier family 2 member 9)
- SLC26A1 (solute carrier family 26 member 1)
- GNAT2 (G protein subunit alpha transducin 2)
- ILDR1 (immunoglobulin like domain containing receptor 1)
- MIS18BP1 (MIS18 binding protein 1)
- FFAR2 (free fatty acid receptor 2)
- BNIPL (BCL2 interacting protein like)
- SLC13A1 (solute carrier family 13 member 1)
- SLC24A1 (solute carrier family 24 member 1)
- BATF3 (basic leucine zipper ATF-like transcription factor 3)
- SLC25A43 (solute carrier family 25 member 43)
- PPP1R3A (protein phosphatase 1 regulatory subunit 3A)
- MYH7 (myosin heavy chain 7)
- RCCD1 (RCC1 domain containing 1)
- FLT3LG (fms related receptor tyrosine kinase 3 ligand)
- ZDHHC12 (zDHHC palmitoyltransferase 12)
- SLC6A18 (solute carrier family 6 member 18)
- BIRC3 (baculoviral IAP repeat containing 3)
- RHCG (Rh family C glycoprotein)
- KISS1R (KISS1 receptor)
- CABYR (calcium binding tyrosine phosphorylation regulated)
- ABCA13 (ATP binding cassette subfamily A member 13)
- TAAR5 (trace amine associated receptor 5)
- MGAM (maltase-glucoamylase)
- ZNF394 (zinc finger protein 394)
- NCAPG2 (non-SMC condensin II complex subunit G2)
- CEACAM1 (CEA cell adhesion molecule 1)
- SLC39A11 (solute carrier family 39 member 11)
- GPR55 (G protein-coupled receptor 55)
- ICAM1 (intercellular adhesion molecule 1)
- DNAI7 (dynein axonemal intermediate chain 7)
- LIMK1 (LIM domain kinase 1)
- RMDN2 (regulator of microtubule dynamics 2)
- MYO15A (myosin XVA)
- ZNF551 (zinc finger protein 551)
- CLEC4M (C-type lectin domain family 4 member M)
- ADGRF1 (adhesion G protein-coupled receptor F1)
- WDR72 (WD repeat domain 72)
- DTL (denticleless E3 ubiquitin protein ligase adapter)
- R3HDML (R3H domain containing like)
- IL13RA2 (interleukin 13 receptor subunit alpha 2)
- EHF (ETS homologous factor)
- CLEC4A (C-type lectin domain family 4 member A)
- DYNLT5 (dynein light chain Tctex-type family member 5)
- RPE65 (retinoid isomerohydrolase RPE65)
- CFI (complement factor I)
- ACSM5 (acyl-CoA synthetase medium chain family member 5)
- PRPS1L1 (phosphoribosyl pyrophosphate synthetase 1 like 1)
- DAPL1 (death associated protein like 1)
- A1BG (alpha-1-B glycoprotein)
- MLANA (melan-A)
- PRPF4 (pre-mRNA splicing tri-snRNP complex factor PRPF4)
- MOB3A (MOB kinase activator 3A)
- IRF6 (interferon regulatory factor 6)
- IL18RAP (interleukin 18 receptor accessory protein)
- YDJC (YdjC chitooligosaccharide deacetylase homolog)
- SYCE1 (synaptonemal complex central element protein 1)
- LGALS2 (galectin 2)
- ZNF658 (zinc finger protein 658)
- GJD4 (gap junction protein delta 4)
- JUND (JunD proto-oncogene, AP-1 transcription factor subunit)
- KLRD1 (killer cell lectin like receptor D1)
- IGSF23 (immunoglobulin superfamily member 23)
- HAUS6 (HAUS augmin like complex subunit 6)
- ZNF384 (zinc finger protein 384)
- TBC1D25 (TBC1 domain family member 25)
- TSGA13 (testis specific 13)
- SLC67A1 (solute carrier family 67 member 1)
- GP9 (glycoprotein IX platelet)
- GJD3 (gap junction protein delta 3)
- TACR2 (tachykinin receptor 2)
- DNAJB13 (DnaJ heat shock protein family (Hsp40) member B13)
- ABCB7 (ATP binding cassette subfamily B member 7)
- LAD1 (ladinin 1)
